Gene set: Osteoporosis
Species: Homo sapiens
Database: Enrichr library PhenGenI Association 2021
Set type: genes mapped to variants associated with a trait
Resource: https://www.ncbi.nlm.nih.gov/gap/phegeni

Genes (102):
AKAP7 ALDH7A1 APOOP3 ASB3 ATXN7L3B B3GALT2 BPNT2 CBLN2 CCDC148 CD38 CD93 CDC73 CHM CLINT1 CNOT6 CNTNAP2 COL24A1 COLEC10 DCD DMD DOK6 DYRK2 EGLN3 EIF2S2P7 EIF3IP1
FAM135B FTCDNL1 GTSCR1 HIGD1AP4 HMGB3P18 HSP90AB2P HSPA4L KCNC2 KCNH5 KRASP1 KRT8P21 LINC00506 LINC00616 LINC00939 LINC01179 LRP1B LRRC4C MAPRE2 MECOM MIR1263 MIR3688-2 MIR4431 MIR548AP MRPL50P1 NRG1
NTAN1P3 ODF2L OR4D10 OSBPL1A PCDH18 PDIA6 PIBF1 PPATP1 PPEF2 PPIGP1 PPP2R2B PTPRT RAF1P1 RAP1A RNA5SP156 RNA5SP266 RNA5SP356 RNU1-18P RNU7-82P RPL12P11 RPL18P8 RPL21P36 RPL21P46 RPL21P99 RPL31P12
RPL3P8 RPS14P7 RPS20P12 RPSAP44 SCG2 SGCD SLCO1C1 SLIT2 SLIT3 SMIM21 SOX6 SPP2 SPTSSA STEAP2-AS1 STIP1P3 TBC1D8 TEX47 THBD TMEM132B TPMTP4 TUT7 USO1 VDAC1P5 VRK2 WIF1
ZNF516 ZNF518B
